# migraine with aura

Organism: Homo sapiens
Source: Alliance of Genome Resources disease annotations
Evidence codes: IAGP association of genotype and phenotype

A migraine characterized by migraine headache which is preceded or accompanied by a transient focal neurological phenomenon.

Associated genes (6):
- ATP1A2 (ATPase Na+/K+ transporting subunit alpha 2): implicated, IAGP PMID:12953268
- CACNA1A (calcium voltage-gated channel subunit alpha1 A): implicated, IAGP PMID:10408532
- DBH (dopamine beta-hydroxylase): implicated, IAGP PMID:17095019
- DRD2 (dopamine receptor D2): implicated, IAGP PMID:9513185
- MTHFR (methylenetetrahydrofolate reductase): implicated, IAGP PMID:21635773
- TRPV3 (transient receptor potential cation channel subfamily V member 3): implicated, IAGP PMID:22162417

Further genes annotated to more specific terms (8):
- ATP12A (ATPase H+/K+ transporting non-gastric alpha2 subunit)
- ATP1A1 (ATPase Na+/K+ transporting subunit alpha 1)
- ATP1A3 (ATPase Na+/K+ transporting subunit alpha 3)
- ATP1A4 (ATPase Na+/K+ transporting subunit alpha 4)
- ATP4A (ATPase H+/K+ transporting subunit alpha)
- CACNA1B (calcium voltage-gated channel subunit alpha1 B)
- CACNA1E (calcium voltage-gated channel subunit alpha1 E)
- SCN1A (sodium voltage-gated channel alpha subunit 1)

Identifier: DOID:10024
Synonyms: acute onset aura migraine; basilar artery migraine; basilar migraine; basilar migraines; basilar type migraine; Classical Migraine
Parent terms: is a migraine
Child terms with annotated genes: familial hemiplegic migraine (10)
